# minus-end directed microtubule sliding

Organism: Candida dubliniensis CD36
Source: Gene Ontology annotations
Aspect: biological process
Evidence codes: IEA electronic annotation

The movement of one microtubule along another microtubule, where the motion is directed towards the minus ends of the microtubules.

Genes annotated directly (1):
- KAR3 (Kar3p): acts upstream of or within, IEA

Identifier: GO:0031534
Parent terms: is a microtubule sliding
